microRNA set: SNUPN
Species: Homo sapiens
Database: miEAA, miRTarBase mature

microRNAs (1):
hsa-let-7c-5p
